Cell type: Myeloid cell, Blood, Metastatic urothelial carcinoma
Species: Homo sapiens
Database: CellMarker 2.0
Cell Ontology: CL:0000763
Papers: High systemic and tumor-associated IL-8 correlates with reduced clinical benefit of PD-L1 blockade. Nature medicine 2020 (PMID 32405063)
Tissue: Blood
Condition: Metastatic urothelial carcinoma

Marker genes (3):
- CXCL8 (C-X-C motif chemokine ligand 8): experiment (PMID 32405063)
- IL1B (interleukin 1 beta): experiment (PMID 32405063)
- CD14 (CD14 molecule): experiment (PMID 32405063)
